# syndromic microphthalmia 9

Organism: Homo sapiens
Source: Alliance of Genome Resources disease annotations
Evidence codes: IAGP association of genotype and phenotype; IEA electronic annotation

A syndromic microphthalmia characterized by bilateral clinical anophthalmia, pulmonary hypoplasia or aplasia, cardiac malformations, and diaphragmatic defects that has material basis in homozygous or compound heterozygous mutation in the STRA6 gene on chromosome 15q24.1.

Associated genes (1):
- STRA6 (signaling receptor and transporter of retinol STRA6): implicated, IAGP; IAGP PMID:19309693 | implicated via orthology, IEA based on stra6 (Dre)

Identifier: DOID:0111807
Synonyms: anophthalmia/microphthalmia and pulmonary hypoplasia; anophthalmia-pulmonary hypoplasia syndrome; Anophthalmia with Pulmonary Hypoplasia; clinical anophthalmia mild facial dysmorphism lung heart and diaphragm malformations; clinical anophthalmia with mild facial dysmorphism and variable malformations of the lung, heart, and diaphragm; ISOLATED ANOPHTHALMIA-MICROPHTHALMIA SYNDROME
Parent terms: is a autosomal recessive disease; is a syndromic microphthalmia; is a lung disease; is a Anophthalmia
